gga-miR-16-1-3p
Gallus gallus, miRDB v6.0

Method: targets predicted by MirTarget, scored from 50 to 100; a score above 80 is most likely real

Predicted targets, score 80 to 90 (88):
ALKBH2, AMD1, ANAPC10, ARFGEF2, BEND3, BIN1, BRD1, CACNA1D, CADPS2, CALM1, CCNG2, CD69L, CDCA2, COL11A1, CREB5, CSRNP1, CTDSPL2, DISC1, DNAJC10, DPP4, DTNBP1, E2F3, EIF3H, EIF5B, ENPP2,
EPAS1, FAIM, FAM117B, FBXO30, FBXO5, FIRRM, FOXO1, FYN, GCNT7, GLDN, GNPDA2, GPR155, HPS5, HSPB3, ITGB6, KLHL31, KLHL42, LMOD3, MARCHF5, MIOS, MIS18BP1, MKS1, MYBPC3, MYORGL, NBEAL1,
NMB, NSUN7, OCIAD2, ODR4, PCDH18, PDK4, PLD4, PLK1, POU3F3, PPM1L, PPP1R16B, RAB21, RAB43, RAVER2, RIN2, SCAF4, SCN3A, SGCB, SREK1, SUV39H2, SYNM, TADA2B, TEAD1, TET2, TFCP2L1,
TGFB2, TM7SF3, TM9SF2, TMEM161B, TMEM68, TTC7A, TUSC1, UBL3, USP35, WDFY4, ZC3H12C, ZCCHC24, ZYG11B

Predicted targets, score 90 to 100 (33):
CNTN1, ARNTL2, XKR6, NXNL2, KTN1, SORBS1, PCMTD1, ZPBP1, KCNMB2, CCDC117, PPIF, RCL1, ADNP2, ETNK1, CCSER1, DGKB, KIF5B, SFT2D3, KDM7A, MCMBP, NCAM1, ANO1, DENND6A, ZDHHC21, ZDHHC17,
BRINP3, RNF219, RBM33, ABCC4, JAG1, HSD17B12, ARID2, ROCK1

Transcript models since retired from RefSeq, score 80 or more (111):
XM_015288515, XM_015288491, XM_015282595, XM_015280105, XM_419584, XM_015298033, XM_015289873, XM_015284495, XM_015288495, XM_015284499, XM_015288485, XM_015278183, XM_015279812, XM_015288481, XM_015288504, XM_015298040, XM_015279485, XM_015281877, XM_015288493, XM_421964, XM_015288498, XM_015286135, XM_004935494, XM_015288486, XM_004935581,
XM_015276224, XM_004939641, XM_015288492, XM_015284547, XM_015275924, XM_015297005, XM_015284497, XM_015284498, XM_015284502, XM_015288984, XM_015281879, XM_015291728, XM_015286870, XM_015298043, XM_015288514, XM_015288476, XM_015298038, XM_015283026, XM_015288472, XM_004937551, XM_015288471, XM_015286871, XM_015288478, XM_004942964, XM_015284501,
XM_015288496, XM_015288508, XM_015297009, XM_004942659, XM_015288520, XM_004942673, XM_015278182, XM_004937554, XM_015288510, XM_015284500, XM_015291052, XM_015284303, XM_015288511, XM_015288487, XM_015298041, XM_420736, XM_015283399, XM_015289598, XM_015286869, XM_015280870, XM_015277279, XM_015288494, XM_015288470, XM_015284496, XM_015284505,
XM_015288477, XM_015298036, XM_015298035, XM_015297010, XM_015298034, XM_015279477, XM_015288509, XM_015288500, XM_004943460, XM_015288484, XM_015288475, XM_418719, XM_015275925, XM_015288497, XM_015298037, XM_015288490, XM_015291203, XM_015288518, XM_015285438, XM_015288480, XM_015284690, XM_004935493, XM_015288482, XM_015284293, XM_015288499,
XM_015284294, XM_015288488, XM_015288489, XM_004941529, XM_015297006, XM_015288473, XM_015285439, XM_015283349, XM_015281876, XM_004936544, XM_004939640
